GO term: negative regulation of mitotic cell cycle phase transition
Species: Canis lupus familiaris
Database: Gene Ontology annotations
Description: Any process that stops, prevents or reduces the frequency, rate or extent of mitotic cell cycle phase transition.
Identifier: GO:1901991
Synonyms: down regulation of mitotic cell cycle phase transition; down-regulation of mitotic cell cycle phase transition; downregulation of mitotic cell cycle phase transition
Parent terms: is a negative regulation of mitotic cell cycle; is a negative regulation of cell cycle phase transition; is a regulation of mitotic cell cycle phase transition
Regulates: negatively regulates mitotic cell cycle phase transition
Child terms with annotated genes: negative regulation of exit from mitosis (1); negative regulation of G2/M transition of mitotic cell cycle (52); negative regulation of mitotic metaphase/anaphase transition (26); negative regulation of G1/S transition of mitotic cell cycle (25)
Aspect: biological process
Evidence codes: IEA electronic annotation

Genes annotated directly: involved in, IEA (4):
- MAD2L1 (mitotic arrest deficient 2 like 1)
- HASPIN (histone H3 associated protein kinase)
- RGCC (regulator of cell cycle)
- ZFP36L1 (ZFP36 ring finger protein like 1)

Further genes annotated to more specific terms (98):
CDK5RAP3 NOP53 ZFYVE19 ETAA1 NABP1 KNTC1 E2F7 CHMP4C CDKN2B BUB1 BABAM2 A0A8I3Q402 TICRR CHFR BABAM1 FAM107A RBL2 IK PABIR3 LOC119877459 A0A8I3P4A2 NBN TPR TEX14 ZNF655
ZWINT DLG1 FOXN3 SPDL1 FUNDC2 PLK3 RINT1 DONSON ZW10 MRNIP FBXO5 MAD1L1 ACVR1 CCND1 INTS3 RBL1 VPS4A ZWILCH RAD17 TTK TAOK2 ZNF830 NAE1 LOC100687713 PKMYT1
CDK1 CDKN1B ATR BLM DCUN1D3 A0A8I3S1N2 KLHL22 RB1 LOC100684931 BIRC5 TRIP13 BRSK1 IER3 SDE2 LOC610150 ORC1 DTL BRCA1 RFWD3 INHBA ATM PLK1 TOPBP1 GPR132 CDKN1C
HUS1 BUB1B CLSPN RAD21 UIMC1 CDC6 DACT1 HEXIM2 CDKN2D KANK2 MRE11 WEE1 PRKDC INIP APC PDIK1L PITPNM1 USP44 GTPBP4 PTEN NABP2 ZNF207 ABRAXAS1
